UHRF1 (ubiquitin like with PHD and ring finger domains 1)
Homo sapiens, RegNetwork

Targets (5):
ABCB1, PPARG, RB1, TOP2A, VEGFA
